Gene set: Premature ovarian failure familial
Species: Homo sapiens
Database: Enrichr library Rare Diseases GeneRIF ARCHS4 Predictions
Set type: genes associated with a disease
Resource: https://www.ncbi.nlm.nih.gov/gene/about-generif

Genes (200):
ACCSL, ACTL8, ADAD1, AMH, ANLN, ARB2BP, ARHGAP11A, ASPM, ASTL, ATAD2, AURKA, BCL2L10, BMP6, BOD1, BTG4, BUB1, BUB1B, C11orf40, CCDC6, CCNA2, CCNB1, CCNB3, CDC25A, CDC45, CDC6,
CDCA2, CDCA5, CDT1, CENPU, CEP85, CFAP58, CHAF1A, CHEK1, CLSPN, CNOT11, CSE1L, CTNNAL1, CYP11A1, CYP17A1, DDX4, DHCR24, DLGAP5, DMRTB1, DNMT1, DPPA3, DPPA5, DTL, E2F1, EBLN1, ECT2,
EIF3B, EIF4E1B, EIF4G1, ESCO2, ESPL1, ESRP1, EXO1, EZHIP, FAM220A, FAM228A, FANCI, FDXR, FIGLA, FOXM1, GCN1, GDF9, GEMIN5, GINS2, GPR39, GRAMD1B, GTF2A1L, H1-1, H1-8, HCFC1, HEATR1,
HJURP, HNRNPA1P8, HSF2BP, HUWE1, IHH, INCENP, INHA, INHBB, IPO8, KDM1B, KHDC3L, KIF23, KIF2C, KIF4A, KPNA7, KPNB1, LDLR, LMNB2, MCM2, MCM3, MCM4, MCM7, MELK, MKI67, MKRN6P,
MTMR3, MYBL2, MYO19, NAA11, NCAPD2P1, NCAPG, NCAPG2, NCAPH, NLRP11, NLRP13, NLRP2, NLRP4, NLRP5, NLRP9, NPC1, NR5A1, NSD2, NUP153, NUP188, NUP205, OOEP, OOSP2, OR8G5, PABPN1L, PADI6,
PAIP1, PAXIP1, PCNA, PHEX, PHF13, PHF8, PKMYT1, PLEK2, PNLDC1, POLE, PPRC1, PRC1, PRKDC, PROSER1, PTTG1, RACGAP1, RBBP7, RBM46, REC114, RP1-253B10.1, RP11-723O4.6, RP3-454G6.2, RRM2, SASS6, SCARB1,
SH2D4A, SHCBP1, SIN3A, SKP2, SLC38A8, SLC47A1, SMC1A, SMC4, SOHLH2, SPAG5, SPDL1, SPDYC, STIL, SUPT20HL2, TACC3, TAF4B, TASOR2, TCL1A, TDRD1, TECTA, TENT4A, TET3, TICRR, TLE6, TMPO,
TOPAZ1, TPRXL, TPX2, TRIM77, TRIP12, TUBB7P, TUBB8, TUBB8B, TUBB8P10, TUBB8P4, TUBB8P6, TUBB8P7, TUBB8P9, TUBBP5, UHRF1, WEE2, ZAR1, ZAR1L, ZNF215, ZNF840P, ZP1, ZP2, ZP3, ZP4, ZWINT
